IRAK4
Homo sapiens, miEAA, NPInter mature

microRNAs (5):
- hsa-miR-138-2-3p
- hsa-miR-375-3p
- hsa-miR-513c-5p
- hsa-miR-34c-5p
- hsa-miR-514b-3p
